# viability: increased

Organism: Saccharomyces cerevisiae S288C
Source: Saccharomyces Genome Database phenotype annotations

The proportion of cells in a sample that are viable, i.e. able to form colonies. Often measured by spotting aliquots of a dilution series on a plate.

Genes whose perturbation gives this phenotype (14):
- ALD6 (aldehyde dehydrogenase (NADP(+)) ALD6): null, classical genetics, nitrogen starvation PMID:14761979
- BMH1 (14-3-3 family protein BMH1): overexpression, classical genetics, induced autophagy (leucine starvation), viability determined using trypan blue PMID:22785534
- CGI121 (Cgi121p): null, classical genetics PMID:25822194
- FHN1 (Fhn1p): null, classical genetics, stationary, viability is greater than in wt cells in stationary phase PMID:33114062
- FOB1 (replication fork barrier binding protein FOB1): null, classical genetics PMID:25822194
- FSH3 (putative serine hydrolase): null, classical genetics, increased survival (CFU) relative to wt PMID:30776074
- NCE102 (Nce102p): null, classical genetics, stationary, viability is greater than in wt cells in stationary phase PMID:33114062
- NTH1 (alpha,alpha-trehalase NTH1): null, classical genetics PMID:23597844
- PEP4 (proteinase A): overexpression, classical genetics, chronological aging due to nutrient limitation, promotes survival during the early phase of chronological aging PMID:21593793
- RAS2 (Ras family GTPase RAS2): overexpression, classical genetics, selective minimal | stationary, overexpression of RAS2 results in a significant increase in viability of stationary phase cells PMID:38002301
- SCP1 (Scp1p): null, classical genetics PMID:15024029
- TOR1 (phosphatidylinositol kinase-related protein kinase TOR1): null, classical genetics PMID:25822194
- TRS65 (Trs65p): null, classical genetics, nitrogen starvation PMID:24329977
- UTH1 (SUN family protein UTH1): null, classical genetics, nitrogen starvation PMID:15247238

Further genes annotated to more specific terms (25):
AIF1 AZR1 CYC1 CYC3 CYC7 DAK1 DNM1 DOG1 ECO1 GCN2 GCN4 GSH1 GTR1 HAL1 INO1 MCA1 MCD1 MDV1 MSN2 POR1 POR2 PPH21 PPH22 RIM13 SLX5

Child terms with annotated genes: viability: increased (trans-anethole) (7); viability: increased (hydrogen peroxide) (5); viability: increased (acetic acid) (6); viability: increased (ethanol) (4); viability: increased (cisplatin) (1); viability: increased (cadmium nitrate) (2); viability: increased (dihydroxyacetone) (1); viability: increased (cadmium dichloride) (2)
